Organism: Mus musculus
Source: singleCellBase
Tissue: Cochlea

Markers, PMID 32404924 (3):
- Cndp2 (CNDP dipeptidase 2)
- Oc90 (otoconin 90)
- Vmo1 (vitelline membrane outer layer 1 homolog (chicken))

Cell type: Oc90, Cochlea
Papers: Characterization of the development of the Mouse cochlear epithelium at the single cell level
